# outer dynein arm (GO:0036157)

Organism: Homo sapiens
Source: miEAA, GO Annotations indirect mature

microRNAs (201):
hsa-let-7a-5p, hsa-let-7b-5p, hsa-let-7c-5p, hsa-let-7d-5p, hsa-let-7e-5p, hsa-let-7f-5p, hsa-let-7g-5p, hsa-let-7i-5p, hsa-miR-106a-5p, hsa-miR-106b-5p, hsa-miR-1199-3p, hsa-miR-1227-3p, hsa-miR-1234-3p, hsa-miR-1238-5p, hsa-miR-124-3p, hsa-miR-1244, hsa-miR-1247-3p, hsa-miR-1273h-5p, hsa-miR-1289, hsa-miR-1302, hsa-miR-139-3p, hsa-miR-149-3p, hsa-miR-150-5p, hsa-miR-154-5p, hsa-miR-17-3p,
hsa-miR-17-5p, hsa-miR-181b-2-3p, hsa-miR-181b-3p, hsa-miR-1827, hsa-miR-186-3p, hsa-miR-1908-3p, hsa-miR-1910-3p, hsa-miR-1910-5p, hsa-miR-1911-3p, hsa-miR-192-5p, hsa-miR-194-5p, hsa-miR-1976, hsa-miR-19b-1-5p, hsa-miR-20a-5p, hsa-miR-20b-5p, hsa-miR-212-5p, hsa-miR-214-5p, hsa-miR-217-5p, hsa-miR-219b-3p, hsa-miR-221-5p, hsa-miR-2278, hsa-miR-298, hsa-miR-299-3p, hsa-miR-302a-3p, hsa-miR-302b-3p,
hsa-miR-302c-3p, hsa-miR-302d-3p, hsa-miR-302e, hsa-miR-302f, hsa-miR-30b-3p, hsa-miR-30c-1-3p, hsa-miR-30c-2-3p, hsa-miR-3122, hsa-miR-3135a, hsa-miR-3160-3p, hsa-miR-3189-3p, hsa-miR-3198, hsa-miR-3199, hsa-miR-324-5p, hsa-miR-329-3p, hsa-miR-335-5p, hsa-miR-34b-3p, hsa-miR-3529-5p, hsa-miR-3612, hsa-miR-362-3p, hsa-miR-365a-5p, hsa-miR-365b-5p, hsa-miR-3689a-3p, hsa-miR-3689b-3p, hsa-miR-3689c,
hsa-miR-3689d, hsa-miR-372-3p, hsa-miR-373-3p, hsa-miR-377-5p, hsa-miR-379-5p, hsa-miR-383-3p, hsa-miR-3913-5p, hsa-miR-3960, hsa-miR-4252, hsa-miR-4259, hsa-miR-4265, hsa-miR-4279, hsa-miR-4294, hsa-miR-4296, hsa-miR-4298, hsa-miR-4309, hsa-miR-4322, hsa-miR-4420, hsa-miR-4425, hsa-miR-4451, hsa-miR-4458, hsa-miR-4467, hsa-miR-4481, hsa-miR-4487, hsa-miR-4500,
hsa-miR-450a-1-3p, hsa-miR-4514, hsa-miR-455-3p, hsa-miR-4645-5p, hsa-miR-4650-3p, hsa-miR-4658, hsa-miR-4673, hsa-miR-4692, hsa-miR-4703-3p, hsa-miR-4707-3p, hsa-miR-4715-5p, hsa-miR-4722-3p, hsa-miR-4728-5p, hsa-miR-4731-5p, hsa-miR-4733-3p, hsa-miR-4740-3p, hsa-miR-4745-5p, hsa-miR-4758-5p, hsa-miR-4767, hsa-miR-4793-3p, hsa-miR-4802-5p, hsa-miR-484, hsa-miR-499a-3p, hsa-miR-499b-3p, hsa-miR-500a-5p,
hsa-miR-5011-3p, hsa-miR-503-5p, hsa-miR-508-5p, hsa-miR-512-3p, hsa-miR-5186, hsa-miR-5187-5p, hsa-miR-519d-3p, hsa-miR-520a-3p, hsa-miR-520b-3p, hsa-miR-520c-3p, hsa-miR-520d-3p, hsa-miR-520e-3p, hsa-miR-520g-3p, hsa-miR-520h, hsa-miR-526b-3p, hsa-miR-548at-5p, hsa-miR-548av-3p, hsa-miR-550b-2-5p, hsa-miR-5579-5p, hsa-miR-558, hsa-miR-5583-3p, hsa-miR-5589-5p, hsa-miR-580-5p, hsa-miR-602, hsa-miR-6086,
hsa-miR-6089, hsa-miR-6134, hsa-miR-619-5p, hsa-miR-6499-3p, hsa-miR-650, hsa-miR-6506-5p, hsa-miR-6511a-5p, hsa-miR-6512-3p, hsa-miR-6513-5p, hsa-miR-6514-3p, hsa-miR-6514-5p, hsa-miR-6516-5p, hsa-miR-6720-5p, hsa-miR-6721-5p, hsa-miR-6727-3p, hsa-miR-6728-5p, hsa-miR-6744-5p, hsa-miR-6746-5p, hsa-miR-6747-3p, hsa-miR-6758-5p, hsa-miR-6767-3p, hsa-miR-6779-5p, hsa-miR-6780a-5p, hsa-miR-6785-5p, hsa-miR-6788-5p,
hsa-miR-6790-5p, hsa-miR-6799-5p, hsa-miR-6807-3p, hsa-miR-6811-3p, hsa-miR-6847-3p, hsa-miR-6849-3p, hsa-miR-6851-5p, hsa-miR-6856-5p, hsa-miR-6880-5p, hsa-miR-6883-5p, hsa-miR-7106-5p, hsa-miR-7107-5p, hsa-miR-766-3p, hsa-miR-7703, hsa-miR-7847-3p, hsa-miR-7977, hsa-miR-8052, hsa-miR-8064, hsa-miR-8072, hsa-miR-8073, hsa-miR-8076, hsa-miR-8081, hsa-miR-8485, hsa-miR-887-5p, hsa-miR-93-5p,
hsa-miR-98-5p
